chondroitin sulfate proteoglycan catabolic process
Canis lupus familiaris, Gene Ontology annotations

The chemical reactions and pathways resulting in the breakdown of chondroitin sulfate proteoglycans, which consist of a core protein linked to a chondroitin sulfate glycosaminoglycan. The chondroitin sulfate chain is composed of the repeating disaccharide unit beta-(1,4)-D-glucuronic acid-beta-(1,3)-N-acetyl-D-galactosamine, the latter of which can be O-sulfated.

Identifier: GO:0030207
Synonyms: chondroitin sulfate breakdown; chondroitin sulfate catabolism; chondroitin sulfate degradation; chondroitin sulphate catabolic process; chondroitin sulphate catabolism
Parent terms: is a proteoglycan catabolic process; is a chondroitin sulfate proteoglycan metabolic process
Aspect: biological process
Evidence codes: IBA biological aspect of ancestor; IEA electronic annotation

Genes annotated directly (4):
- HEXB (hexosaminidase subunit beta): involved in, IEA
- GALNS (galactosamine (N-acetyl)-6-sulfatase): involved in, IEA
- GUSB (glucuronidase beta): involved in, IBA
- HYAL4 (hyaluronidase 4): involved in, IEA
